Relations of Homo sapiens EIF1 in curated interaction databases, through Pathway Commons

EIF1 interacts with ANAPC4 (BioGRID) [PMID 29549242]; APP (BioGRID) [PMID 21832049]; ASXL1 (BioGRID) [PMID 32683582]; BAP1 (BioGRID) [PMID 35446349]; CAPRIN1 (BioGRID) [PMID 35271311]; CD74 (BioGRID) [PMID 30833792]; COPS5 (BioGRID) [PMID 31950832]; DDX6 (BioGRID) [PMID 35271311]; DDX60 (BioGRID) [PMID 30833792]; DHX9 (BioGRID) [PMID 26344197]; EIF2D (BioGRID) [PMID 22939629, 26344197]; EIF2S3 (BioGRID) [PMID 35271311]; EIF3A (IntAct/DIP) [PMID 23623729]; EIF3B (BioGRID) [PMID 35271311]; EIF3C (IntAct/DIP/BioGRID) [PMID 23623729, 29987188]; EIF3G (BioGRID) [PMID 26344197]; EIF4G1 (BioGRID) [PMID 29987188]; EIF5 (BioGRID) [PMID 26344197, 35271311]; EPB41 (IntAct) [PMID 17353931]; HMGB1 (IntAct/BioGRID) [PMID 29721183]; HMGB2 (IntAct/BioGRID) [PMID 29721183]; LARP7 (BioGRID) [PMID 29845934]; MAPK6 (IntAct/BioGRID) [PMID 21900206]; MAPT (IntAct) [PMID 35063084]; NUP35 (BioGRID) [PMID 32344865].
EIF1 interacts with NUP43 (BioGRID) [PMID 32344865]; OLFM2 (IntAct) [PMID 16169070]; PAK4 (IntAct) [PMID 29100370]; RASA1 (IntAct/BioGRID) [PMID 21900206]; RIGI (BioGRID) [PMID 32513696]; RPS11 (BioGRID) [PMID 35271311]; TNIP2 (BioGRID) [PMID 27609421]; UBE2O (BioGRID) [PMID 36273042]; UPF2 (HPRD) [PMID 11073994]; YWHAG (HPRD) [PMID 15324660]; ZNF263 (HPRD) [PMID 16169070]; ZRANB1 (BioGRID) [PMID 35944360].